microRNA set: cellular response to phorbol 13-acetate 12-myristate (GO:1904628)
Species: Rattus norvegicus
Database: miEAA, GO Annotations indirect mature

microRNAs (3):
rno-let-7a-5p rno-miR-18a-5p rno-miR-338-3p
